# GO0032099 negative regulation of appetite

Organism: Mus musculus
Source: miEAA, miRWalk GO mature

microRNAs (1):
mmu-miR-24-3p
